microRNA set: RCL1
Species: Homo sapiens
Database: miEAA, NPInter mature

microRNAs (2):
hsa-miR-16-1-3p, hsa-miR-361-3p
